TUCATINIB
Homo sapiens, DGIdb

Targets (6):
- ERBB4 (erb-b2 receptor tyrosine kinase 4): inhibitor; GuideToPharmacology
- NRAS (NRAS proto-oncogene, GTPase): PharmGKB
- KRAS (KRas proto-oncogene, GTPase): PharmGKB
- ERBB2 (erb-b2 receptor tyrosine kinase 2): inhibitor; CIViC, ChEMBL, GuideToPharmacology, MyCancerGenome, PharmGKB, TTD, TdgClinicalTrial
- HRAS (HRas proto-oncogene, GTPase): PharmGKB
- EGFR (epidermal growth factor receptor): inhibitor; GuideToPharmacology, TALC
